Set: cholesterol biosynthesis III (via desmosterol)
Species: Homo sapiens
Database: Harmonizome dataset HumanCyc Pathways
Link: http://humancyc.org/HUMAN/NEW-IMAGE?type=PATHWAY&object=PWY66-4
Set type: pathway
Association: protein-pathway associations from curated pathways
Measurement: association by literature curation

Genes (13):
- CYP51A1 (cytochrome P450 family 51 subfamily A member 1)
- DHCR24 (24-dehydrocholesterol reductase)
- DHCR7 (7-dehydrocholesterol reductase)
- EBP (EBP cholestenol delta-isomerase)
- FDFT1 (farnesyl-diphosphate farnesyltransferase 1)
- HSD17B7 (hydroxysteroid 17-beta dehydrogenase 7)
- LBR (lamin B receptor)
- LSS (lanosterol synthase)
- MSMO1 (methylsterol monooxygenase 1)
- NSDHL (NAD(P) dependent 3-beta-hydroxysteroid dehydrogenase NSDHL)
- SC5D (sterol-C5-desaturase)
- SQLE (squalene epoxidase)
- TM7SF2 (transmembrane 7 superfamily member 2)
